Organism: Schizosaccharomyces pombe
Source: Gene Ontology annotations
Aspect: molecular function
Evidence codes: IDA direct assay

Genes annotated directly (1):
- hat1: enables, IDA PMID:22771823

GO term: histone H4K8 acetyltransferase activity
Catalysis of the reaction: acetyl-CoA + histone H4 L-lysine (position 8) = CoA + histone H4 N6-acetyl-L-lysine (position 8).
Identifier: GO:0043996
Synonyms: histone acetylase activity (H4-K8 specific); histone acetyltransferase activity (H4-K8 specific); histone lysine N-acetyltransferase activity (H4-K8 specific)
Parent terms: is a histone H4 acetyltransferase activity
